GO term: histone H3K79 methyltransferase activity
Species: Saccharomyces cerevisiae S288C
Database: Gene Ontology annotations
Description: Catalysis of the reaction: S-adenosyl-L-methionine + histone H3 L-lysine (position 79) = S-adenosyl-L-homocysteine + histone H3 N6-methyl-L-lysine (position 79). This reaction is the addition of a methyl group to the lysine residue at position 79 of the histone H3 protein.
Identifier: GO:0031151
Synonyms: histone H3K79 methylase activity; histone lysine N-methyltransferase activity (H3-K79 specific); histone methylase activity (H3-K79 specific); histone methyltransferase activity (H3-K79 specific); histone-H3K79 methyltransferase activity
Parent terms: is a protein-lysine N-methyltransferase activity; is a histone H3 methyltransferase activity
Child terms with annotated genes: histone H3K79 trimethyltransferase activity (1)
Aspect: molecular function
Evidence codes: IBA biological aspect of ancestor; IDA direct assay; IEA electronic annotation; IMP mutant phenotype

Genes annotated directly (1):
- DOT1 (histone methyltransferase DOT1): enables, IDA PMID:12080090; IMP PMID:12080090; IDA PMID:18158898; IEA; 1 more
